Organism: Homo sapiens
Source: Harmonizome dataset GeneRIF Biological Term Annotations
Set type: biological term
Association: gene-biological term associations from literature-supported statements describing functions of genes
Measurement: association by literature curation

Genes (16):
- AKT1 (AKT serine/threonine kinase 1)
- AKT2 (AKT serine/threonine kinase 2)
- BCL2L11 (BCL2 like 11)
- BIRC3 (baculoviral IAP repeat containing 3)
- CCL2 (C-C motif chemokine ligand 2)
- CCR7 (C-C motif chemokine receptor 7)
- CHUK (component of inhibitor of nuclear factor kappa B kinase complex)
- CXCR4 (C-X-C motif chemokine receptor 4)
- EGFR (epidermal growth factor receptor)
- LYN (LYN proto-oncogene, Src family tyrosine kinase)
- NTRK2 (neurotrophic receptor tyrosine kinase 2)
- PAX6 (paired box 6)
- PIK3CA (phosphatidylinositol-4,5-bisphosphate 3-kinase catalytic subunit alpha)
- PIK3CG (phosphatidylinositol-4,5-bisphosphate 3-kinase catalytic subunit gamma)
- TNFSF10 (TNF superfamily member 10)
- XIAP (X-linked inhibitor of apoptosis)

Set: detachmentinduced
